PMC5550424-41467 2017 212 MOESM4 ESM.xlsx-Hematlas-Genesets-POU5F1 POU5F1
Homo sapiens, Enrichr library Rummagene transcription factors

Study: PMC5550424
Set type: gene sets mined from supplementary tables of open-access papers
Resource: https://rummagene.com/

Genes (133):
ABCG1, ACE, ACY3, ADAM11, ADD2, ADGRG6, ADGRL1, ADRA2B, AGR2, AHI1, AK5, AKAP7, ALOX15, ALOX5, AMZ1, ANG, ANKRD22, ANKRD42, ASH2L, ATP2A3, B3GLCT, BAALC, BAHCC1, BCLAF1, BLNK,
BTC, CAMK4, CAMP, CAT, CD19, CD22, CD300LB, CEACAM21, CEBPD, CHD9, CHRDL1, CLMN, CR1, CR1L, CTNNBL1, DACH1, DCX, DEXI, DIRAS2, DOCK11, DOCK9, ELOVL7, ELP4, EOMES, EPB41L3,
ESAM, ETV6, FBP1, FBXL17, FCGR2A, FCGR2B, FCGR2C, FCN1, FCN2, FECH, FHL1, FYB1, GBP1, GBP2, GBP3, GFI1, GIMAP7, GPM6B, GZMA, H1-0, HBB, HBD, HBE1, HLA-DRA, HOXA5,
HOXC4, HSH2D, HSPD1, IFI30, ITGA2B, ITGB4, KCNK5, LCN2, LRG1, LRP10, LSM4, LTB, MCM6, MEF2D, MFGE8, MN1, MPL, MS4A1, MSLN, MTMR9, MYCN, NDRG2, NET1, NF2, NR4A2,
NRIP1, NUF2, PCSK6, PHACTR3, PLCB1, PLCG1, PPCS, PRTN3, PTGER2, RASGRP3, RGCC, ROBO1, RRM1, S100A8, SCN4B, SIK1, SLC2A1, SLC6A9, SLCO2B1, SORBS3, STX11, TBX21, TIMP3, TKTL1, TLX2,
TMCC2, TRA, TRAC, VCAN, WEE1, WLS, YES1, ZEB2
